# nephroblastoma

Organism: Caenorhabditis elegans
Source: Alliance of Genome Resources disease annotations
Evidence codes: IEA electronic annotation

A kidney cancer that affects the kidneys and typically occuring in children.

Associated genes (49):
- cki-1 (Cyclin-dependent kinase inhibitor 1): marker via orthology, IEA based on CDKN1B (Hsa)
- jmjd-2 (Lysine-specific demethylase 4): marker via orthology, IEA based on KDM4D (Hsa)
- sta-1 (Signal transducer and activator of transcription 1): marker via orthology, IEA based on STAT3 (Hsa); IEA based on STAT1 (Hsa)
- pcn-1 (Proliferating cell nuclear antigen): marker via orthology, IEA based on PCNA (Hsa)
- egl-38 (Paired box protein 5 homolog): marker via orthology, IEA based on PAX2 (Hsa), Pax2 (Rno)
- F59F5.3 (Protein kinase domain-containing protein): marker via orthology, IEA based on KIT (Hsa)
- ver-3 (Tyrosine-protein kinase receptor ver-3): marker via orthology, IEA based on FLT1 (Hsa)
- hif-1 (Hypoxia-inducible factor 1;PAS domain-containing protein): marker via orthology, IEA based on HIF1A (Hsa)
- pgp-5 (P-GlycoProtein related): marker via orthology, IEA based on ABCB1 (Hsa)
- trt-1 (Telomerase reverse transcriptase): marker via orthology, IEA based on TERT (Hsa)
- F13B12.2 (Major facilitator superfamily (MFS) profile domain-containing protein): marker via orthology, IEA based on SLC2A1 (Hsa)
- disl-2 (DIS3-like exonuclease 2): implicated via orthology, IEA based on DIS3L2 (Hsa)
- cyd-1 (G1/S-specific cyclin-D): marker via orthology, IEA based on CCND2 (Hsa)
- cki-2 (Cyclin-dependent kinase inhibitor domain-containing protein): marker via orthology, IEA based on CDKN1B (Hsa)
- pgp-12 (P-GlycoProtein related): marker via orthology, IEA based on ABCB1 (Hsa)
- pgp-8 (P-GlycoProtein related): marker via orthology, IEA based on ABCB1 (Hsa)
- ver-4 (Tyrosine-protein kinase receptor ver-4): marker via orthology, IEA based on FLT1 (Hsa)
- vhl-1 (von Hippel-Lindau tumor suppressor homolog): marker via orthology, IEA based on Vhl (Rno)
- dcr-1 (Death-promoting deoxyribonuclease): implicated via orthology, IEA based on DICER1 (Hsa)
- pgp-6 (P-GlycoProtein related): marker via orthology, IEA based on ABCB1 (Hsa)
- pgp-7 (P-GlycoProtein related): marker via orthology, IEA based on ABCB1 (Hsa)
- ceh-33 (Homeobox protein ceh-33): implicated via orthology, IEA based on SIX1 (Hsa)
- pak-1 (Serine/threonine-protein kinase pak-1): marker via orthology, IEA based on PAK1 (Hsa)
- F53H8.3 (Major facilitator superfamily (MFS) profile domain-containing protein): marker via orthology, IEA based on SLC2A1 (Hsa)
- pgp-4 (P-GlycoProtein related): marker via orthology, IEA based on ABCB1 (Hsa)
- pgp-1 (Multidrug resistance protein pgp-1): marker via orthology, IEA based on ABCB1 (Hsa)
- pax-2 (Paired box protein 2 homolog): marker via orthology, IEA based on PAX2 (Hsa), Pax2 (Rno)
- mom-5 (Protein mom-5): marker via orthology, IEA based on FZD7 (Hsa)
- R09B5.11 (Facilitated glucose transporter homolog): marker via orthology, IEA based on SLC2A1 (Hsa)
- daf-2 (Insulin-like receptor subunit beta;Protein kinase domain-containing protein;receptor protein-tyrosine kinase): implicated via orthology, IEA based on IGF1R (Hsa)
- let-23 (Receptor tyrosine-protein kinase let-23;receptor protein-tyrosine kinase): marker via orthology, IEA based on ERBB2 (Hsa)
- dbl-1 (Protein dbl-1): marker via orthology, IEA based on Bmp7 (Rno)
- pgp-14 (P-glycoprotein 14): marker via orthology, IEA based on ABCB1 (Hsa)
- pgp-2 (ABC-type xenobiotic transporter): marker via orthology, IEA based on ABCB1 (Hsa)
- ceh-34 (Homeobox protein ceh-34): implicated via orthology, IEA based on SIX1 (Hsa)
- top-2 (DNA topoisomerase 2 top-2): marker via orthology, IEA based on TOP2A (Hsa)
- K08F9.1 (Major facilitator superfamily (MFS) profile domain-containing protein): marker via orthology, IEA based on SLC2A1 (Hsa)
- tig-2 (TGF-beta family profile domain-containing protein): marker via orthology, IEA based on Bmp7 (Rno)
- ced-9 (Apoptosis regulator ced-9): marker via orthology, IEA based on BCL2L1 (Hsa)
- cdk-4 (Cyclin-dependent kinase 4 homolog): marker via orthology, IEA based on CDK4 (Hsa)
- pgp-3 (Multidrug resistance protein pgp-3): marker via orthology, IEA based on ABCB1 (Hsa)
- pgp-9 (P-GlycoProtein related): marker via orthology, IEA based on ABCB1 (Hsa)
- hmp-2 (Armadillo/beta-catenin-like repeat protein;Beta-catenin-like protein hmp-2): implicated via orthology, IEA based on CTNNB1 (Hsa) | marker via orthology, IEA based on JUP (Hsa)
- ver-1 (Protein ver-1): marker via orthology, IEA based on FLT1 (Hsa)
- C35A11.4 (Major facilitator superfamily (MFS) profile domain-containing protein): marker via orthology, IEA based on SLC2A1 (Hsa)
- lin-28 (Protein lin-28): implicated via orthology, IEA based on Lin28a (Mmu)
- mthf-1 (putative methylenetetrahydrofolate reductase (NADPH)): implicated via orthology, IEA based on MTHFR (Hsa)
- fdgt-1 (Facilitated glucose transporter protein 1): marker via orthology, IEA based on SLC2A1 (Hsa)
- cri-2 (Putative metalloproteinase inhibitor tag-225): implicated via orthology, IEA based on TIMP4 (Hsa)

Further genes annotated to more specific terms (4):
mes-2 R151.1 sem-4 vab-3

Identifier: DOID:2154
Synonyms: bilateral Wilms tumor; childhood renal Wilms' cancer; nephroblastomas; renal Wilms tumor; Wilm's tumor; Wilms tumor
Parent terms: is a kidney cancer; is a Complex and Mixed Neoplasms; is a Hereditary Neoplastic Syndromes
Child terms with annotated genes: Perlman syndrome (1); WAGR syndrome (1); renal Wilms' tumor (7)
